Transcription factor: MYB93 (AT1G34670)
Organism: Arabidopsis thaliana
Source: AGRIS AtRegNet (part 1 of 2)

DAP-seq targets, PMID 27203113 (3084):
AT2G24700, AT2G10480, PAS1, AT3G45710, AT1G15770, AT4G20310, GR-RBP1, AT2G27160, ASD1, AT2G37670, AT1G15420, CAX3, AT3G10590, AT1G69760, HDA15, AT2G43340, ABCG22, MYB80, OFP2, UNE12, AT3G60560, GLT1, AT2G11150, AT1G04320, AT5G03380,
BGAL8, ROPGEF3, LAC1, ATPMEPCRD, AT3G12260, AT1G62085, AT1G67148, NF-YC9, AT1G77370, CDS2, AT5G66180, AT3G50250, AT2G36720, AT1G54775, AT3G04560, SYN4, AT4G30170, LACS1, AT5G12470, AT1G12070, AT3G56580, AT5G42640, AT3G22845, AT3G55590, AT2G24470,
AFH1, AT2G04925, AT4G11800, AT2G34840, MYB84, AT1G15120, AT5G07571, AT3G50685, AT4G03115, AT3G50280, AT2G37960, TDT, AT3G14240, AT4G17440, AT3G21215, AT4G32285, AT3G57580, GOX2, AT3G28400, CIPK4, D6PKL1, AT4G33160, CPK30, AT2G34590, AT1G74360,
AT1G60480, LACS3, DHS1, PHT1;9, AT5G56220, MIR395f, AT5G38520, AT5G27770, AT2G30660, MIR159a, AT4G01280, AT5G54020, AT4G24025, HTH, AT1G50470, AT5G44350, AT1G26500, AT2G02550, MIR166e, AT2G24140, AT4G37620, AT5G62750, EMB3147, RUXF, THE1,
TMK1, AT1G60180, AT1G35180, SEOR1, AT3G54360, ROPGEF6, AT5G23870, MAPR3, DET2, AT2G28410, UPL1, AT4G08094, AT1G72855, RBP47C', AT1G02990, RPP27, AT2G41710, WAV2, HST, AT1G61920, AT5G11090, VPS45, PUB49, ABCB16, CCR4,
LBD25, LAP5, DIR5, AT2G19210, PKL, AT2G12462, ZF14, PIN4, AT1G26218, AT1G27220, PID, CSLB06, AT3G11930, AT3G53050, P1R1, AT1G29060, APR1, AT3G33530, MOT2, CLV1, SULTR1;1, AT5G16567, AT1G53780, AT4G14020, AT2G23710,
AT4G11175, AT3G01980, CHX12, AT1G34090, AT5G27490, EXPB1, AT2G04930, AT5G11027, PCS1, AT1G71710, HIS1-3, MIR418, PAP14, AT1G16905, AT4G12690, AT4G35170, ARR3, AT5G34780, AT1G36070, AT5G22450, AT5G18470, AT3G22121, AT3G15220, AT1G51300, AT5G27889,
AT2G17064, TRN1, AT3G09032, scpl25, AT4G37290, AT3G13610, 4CL3, AT5G14150, HOL2, UBQ12, AT1G43680, BGAL10, AT3G29767, AT2G31090, ROP2, LSH6, AT5G08090, AT1G69630, AT4G14420, AT2G44240, EHB1, ZFP5, TYRDC, AT2G35585, scpl48,
AT4G08872, AT4G02090, IQD11, AT4G02655, CYP98A3, AT2G06290, AT5G14920, PUB43, AT1G05270, AILP1, AT1G72900, AT3G01325, AT2G43386, AGL95, ACA10, WRI4, AT2G03240, AT2G40113, AT2G06260, AT1G55980, AT1G79950, HSP81-2, AT3G58080, AT1G64890, TRM4,
AT1G56230, RAP2.4, CYP709B1, AT5G35230, AT4G32050, EMB3119, PLDP1, AT3G57170, KOR2, AT5G59140, GLY3, AT1G24388, AT1G22540, AT1G48430, AT4G25920, CIPK19, AT5G53220, AT1G42700, NRPC2, AT1G75810, AT3G50040, AT5G24350, PUP6, AT5G52750, ACC1,
NDA2, AT1G35890, AT2G20921, AT1G47405, AT2G46380, AT1G31490, AT1G23052, EXL3, AT5G16920, AT5G35470, AT1G72250, AT4G09690, AT1G13480, AT1G34545, AT1G11112, GLDH, AT1G19690, ABCG28, AT5G13760, AT3G62097, AT1G73940, AT5G41140, RHA1A, AT3G46280, PRA1.B2,
RALFL24, AT5G37710, AT1G05370, NADP-ME4, AT2G45126, LIP1, AT1G76270, AT3G30147, RUP2, PSD3, MPK20, AT2G47895, MS2, NPSN12, AT4G26940, ATHB13, NAC3, SRF1, GolS10, CENP-C, NAC094, OCT1, AT5G58400, AT5G63120, AT5G24580,
AT1G54540, AT4G15970, AT2G25270, AT1G52130, AT5G15200, AT3G43320, AT5G01890, AT5G43190, AT3G42557, TMN7, AT4G28350, AT5G24810, AT5G26840, AT5G42567, AT2G44500, GA2OX2, AT4G34550, AT5G18310, SK20, AT5G58300, UGT74F1, AT3G45680, AHL22, AT5G05570, AT5G66820,
TIR, AT2G34355, AT2G16760, AT1G61795, AT4G35750, AT5G65130, AT5G65240, AT4G25030, AT5G25950, ACA7, SYP73, AT2G23900, AT4G19730, AT5G56865, AT3G10915, AT4G31115, AT5G43150, AT1G23710, AT1G31935, TBL1, NPGR2, UBP1A, AT1G72130, AT3G23085, AT2G18480,
AT5G61550, QRT1, AT5G14530, KAT5, AT3G43291, AGL31, AT2G05500, AT2G25100, DEG14, AT2G44925, AT3G03776, AT3G14740, CYP735A2, AT4G33970, ABCG39, AT1G75400, AT5G12270, PUB45, AT1G27890, LOL1, AT4G22785, VPS24.1, LPLAT1, AT1G66110, LAC13,
EBS5, CPL3, AT4G18670, AT2G23834, AT1G20990, AT2G43670, AT5G17760, RS40, MEE32, AT2G15815, AT2G42320, PUT4, PRA1.G2, IAR3, AT2G13851, AT1G27120, AT3G15010, UCN, AT1G06265, AT4G34412, AT2G43800, AT2G18490, AT4G38860, SUT2, DEG1,
MYB43, TROL, AT3G23160, ckl7, NUDT4, ABCG10, GSTT2, DMP7, KCS16, PUB12, AT1G05135, AT4G07496, LAC3, AT1G73980, AT1G43666, LBD18, AT1G72230, AT1G24320, AT3G17500, CDKD1;1, AT5G08320, AT3G29260, PIP2A, RIN4, AT5G55600,
AT1G50140, NAC010, AT2G33650, AT3G60318, AT1G69170, AT3G44370, AT3G02670, AT2G43420, TKPR2, AT3G58980, AT5G53240, AT1G76065, AT5G43100, AT4G04190, AT1G35300, LTA2, AT1G45231, NAS4, AT5G59740, AT1G30310, ARPN, XBAT34, IGMT5, AT5G60580, SIS3,
AT1G28447, AT2G24030, AT3G30838, AT3G18950, PI-4KBETA1, HEC2, AT5G12420, UMAMIT31, AT3G60680, AT3G22600, AT5G26731, AT5G52552, AT1G44150, FaTA, GUN1, AT1G32260, CINV1, AT3G46610, AT3G54680, AT2G06125, AT5G63440, RCI2B, SAC8, AT5G18230, AT1G03820,
AT4G34220, ATHM3, AT3G49190, AT2G28940, OEP16-3, AT3G47342, AT3G19070, AT5G43310, AT1G71000, AT5G35753, DCP1, AT4G01730, AT3G23530, AT2G12630, AT1G55750, LUL1, BXL3, AT1G20816, AT2G38800, AT1G59453, EXO70G2, ATG8G, ABC4, AT3G29830, AT5G60160,
EXO70A1, CID4, AT1G44070, AT1G01115, AT1G61670, AT3G49820, AT5G05050, AT5G14230, AT2G17723, DML2, AT4G23000, AT5G42765, CYCA1;2, AT1G68780, AT3G19370, AT4G23840, AT1G72950, TIM17-3, MYB79, SESA1, ECB2, ARR9, FUS9, AT1G25530, AT4G02830,
AT3G04500, AT2G27285, AT1G07220, AT2G38152, AT3G15250, AT2G05150, AT3G32050, AT5G47400, AT4G07516, UMAMIT45, AT3G06750, PDLP4, AT1G16770, PP2-A11, AT3G43828, AT1G56540, BAM3, NHO1, AT5G36920, AT1G03040, GSTF4, AT3G04470, WAK4, AT1G57810, ELF9,
TPPG, AT2G03980, AT4G28140, ATMAP65-6, AT2G46550, RING, LACS9, AT2G33970, AT5G52550, AT1G46840, AT1G74460, AAP4, AT5G35608, AT2G26800, AT1G77131, AT5G57710, AT3G61825, EMB1444, AT1G56670, AT3G61678, AT5G05280, AT4G10510, FLP, 4CL8, WRKY74,
TPS14, ACLA-2, CRL2, LAF1, DFR, HO3, MYB42, UBQ7, DAF1, KP1, AT3G24640, AT5G41530, EMB3123, AT2G45290, AT4G22185, tny, AT5G56900, PAS2, AT3G19200, AT1G28815, AT3G50400, AT5G48830, PIRL1, AGP9, PUM11,
AT4G39720, GAMMA-TIP, AT5G44730, IBH1, AT5G58090, AT2G47350, PD1, AT3G56230, emb1441, SRF5, AT5G10960, AT4G22790, SESA4, AT1G76290, LPP3, DL3, AT2G28980, NIMIN-3, AT1G73240, AGP17, BPC6, RHA1, AT1G42888, AT3G57450, PUM21,
AT1G11608, AT1G12330, TCX2, TCP20, AT4G31490, PUP8, AT1G55680, AT2G26940, PFK5, AT1G75800, EMB2773, AT5G09345, AT1G21670, AT3G01015, GPAT4, SEC5A, GATA3, AT1G63870, WPP1, AT5G07800, AT1G77932, BIL4, AT2G16980, SADHU1-2, AT4G38950,
AT4G17670, AT3G29781, AT1G53440, AT1G31440, RUS6, AT5G57120, AT2G05970, AT1G15270, GRF4, GPAT7, PKP-ALPHA, GPS1, AT5G45640, AT3G51540, AT5G03905, MKK4, AT2G21100, EXL4, CB5-B, ACLB-1, AT1G49975, AT3G05440, AT1G12000, AT2G06660, MRL7-L,
GLR2.1, DFB, LAC16, AT4G19370, AT5G10410, CSLA02, AT1G19170, AT4G22754, AT1G76870, AT3G24480, SGB1, RPS1, CYP51G2, AT1G76070, AT1G30090, DEG3, AT3G01880, NTT, LOG6, WRKY15, AT5G49334, AT2G41170, MRU1, AT3G19615, AT2G44430,
AT2G17490, MIR866, AT1G21920, RABA5E, AT5G12940, AT2G18890, AT1G24140, AT5G16590, TCP4, AT1G33710, AT4G12870, AT1G67623, AT3G29252, ARI6, LTPG1, MYB3R-3, AT5G06540, AT4G20880, AT2G38890, AT2G42060, GSTU20, ABCG9, AT2G06790, AT2G31210, AT1G32650,
ERA1, AT1G39190, AT1G02030, DOR, RAN4, COL4, AT1G20270, AT1G15410, AT1G06170, AT1G15740, AT3G06390, AT1G28007, AT3G22620, AT3G62380, AT3G03150, AT2G24310, AT5G38220, TTL2, AT1G76510, AT5G57790, MIR172c, ABCB18, DDL, AT4G23500, AT1G17277,
AT5G23520, AT1G76550, GSO1, OXA1L, AT1G15800, AZG1, SCRL5, AT3G44830, AT1G29950, KNAT7, AT5G51510, LPAT2, ABCG1, SPCH, AT1G12244, GulLO3, BGLU47, RLP21, MIR867, AT5G62210, AT3G27570, AT1G26640, FDM5, AT2G26090, AT2G41040,
AT1G45163, LysoPL2, AT3G28600, AT5G48710, AT5G56480, GRP20, AT5G47050, AT1G80520, AT4G08210, PnsB5, AT3G08885, AT4G22505, AT2G31218, AT1G30130, AT2G19080, AFB5, AT5G60050, AT3G27450, AT3G27500, AT3G55180, AT5G13900, AT3G02880, AT3G43652, AT4G35680, AT1G05340,
RABA1f, SIGA, ATG18G, AT5G27400, PAB1, AT3G45260, KCS19, ADL6, AT3G44940, AT2G28105, LACS4, AT1G11850, AT1G62310, ORA59, SSL1, AT2G40360, AT2G22482, AT3G47965, AT5G19050, AT1G48325, AUX1, GA2OX4, AT4G08967, LOX5, AT3G17070,
AT2G01023, AT1G75163, AT4G24810, PAD4, AT4G34500, AT1G14270, AT4G35980, AT4G05018, DBR1, AT2G01820, AT2G36881, AT5G19090, AT3G42350, AT4G15390, ARP6, Tic32-IVa, APG2, AT4G13050, DWF4, AT1G56320, UBC35, AT4G26790, AT4G17483, AT1G42430, AT2G17600,
RGTA1, AT1G63290, AT2G42760, AT5G55856, ML4, AT4G25680, ATMPK8, SUVH3, AT2G27130, AT1G62410, PYK10, AT4G14720, AT3G21790, AT2G19380, CBR, AT4G34920, DAC, AT5G51400, AT4G32140, AT3G27283, AT2G43110, CBL10, PIT1, EMB1586, AT5G24760,
HB23, AT3G24070, AT1G21530, CHX6A, AT1G16210, NRAMP2, AT1G13730, AT5G34848, AT2G45120, PRS, AT2G07530, AT1G54400, AT1G70985, AT5G06550, AT1G59970, ftsh7, AT1G21420, SK2, AT1G63230, IAA29, 4CL5, AT1G64240, LPR1, AT5G55180, AT4G31830,
ATMPK13, UBP21, AT1G69190, EDS16, AT1G76580, AT3G30841, AT3G14510, AT4G11020, PIF3, AT5G47635, AT4G27570, AT1G26200, FLS3, CDF1, WRKY43, AT1G16515, RER1B, AT3G50050, SMT2, RRTF1, AT3G18350, AT3G02960, AT4G16267, ABCG16, J8,
AT1G51750, ABCG2, MOR1, EMB1135, CLE19, AT3G30280, SAM1, AT1G10020, GSTL3, ACBP6, AT3G43175, SYP61, AT1G70680, AT4G33565, MPK19, PUP11, AT1G17820, AT1G66534, RALF1, AT3G61270, AT5G32460, AT4G23580, SUC2, ZFN1, AT2G19730,
AT5G40920, ACYB-2, HAG1, AT3G02610, AT5G28550, G2484-1, AT1G52155, MYB4R1, KCS1, AT3G29032, JAZ5, TFL2, PRPS20, KCR1, AT1G36110, AT5G45220, AT4G22066, AT2G11530, AT2G07190, AT4G18280, AT3G17640, WRKY62, CXE17, ESK1, AT5G28776,
TIP2, VIN3, AT3G09975, AT1G14688, AT2G11820, AT3G49000, TGA6, LOG2, AT3G48020, AT1G67700, CPK15, MYB58, AT5G16040, PAL2, AT2G24683, AT5G23460, BGAL3, AT3G02460, AT5G35960, AT3G03610, HYD1, AT5G42655, CAK4, IDD16, ASHH4,
AT5G45670, AT1G63720, AGP3, AT1G74458, ABCI11, AT2G37200, ESE3, AT3G60960, PTR5, AO4, NF-YB5, PMT5, AT1G52490, AT3G18773, AT3G45770, SPL7, SAY1, AT1G53370, AT2G21300, AHP3, GTG2, MUG7, AT2G17500, AFH14, AT5G19970,
AT5G23170, WRKY48, AT5G45475, AT4G36610, AT4G02140, SNOR108, AIB, AT3G30740, AT1G06240, AT4G09012, ASF1B, CRK12, AT4G21630, AT1G17230, AT2G28370, AT4G22485, bZIP3, AT3G42550, AT4G13400, AMY2, TTL3, AT5G12323, SP1L5, AT3G16850, RAD54,
AT5G53710, STP12, PRP1, AT3G25840, POK2, AT1G05040, AT2G40280, CER4, AT5G32450, AT3G32031, AGC1.5, AT4G13760, AT4G29030, DGL, AT5G25320, AT4G29905, LP1, AT3G23245, AT5G47030, KAT1, PSK5, AT5G64540, DFL1, ABCG23, ESL1,
AT1G68568, SCRL15, RAD52-2, RAD5, AT4G16660, AT1G67820, AT1G32290, AT4G24175, HDA2, AT2G23300, AT4G13470, AT1G75370, EDS5, AT3G57620, AT4G29000, AT2G11485, ZFP8, ERF1, AT1G65560, AT4G32272, BGAL7, AT3G52790, AT5G02530, AT1G60590, RGXT3,
AT5G14470, AT1G72390, FOLK, AT1G77660, AT2G45300, 4CL1, AT1G11360, TTG2, scpl28, RLP20, AT3G01810, AT5G07685, MEE57, AT1G19190, MIR838, AT4G08092, CRTISO, CDI, AT4G13495, AT2G37690, AT3G08890, AT1G61840, AT5G41580, AT5G46780, PDE340,
NAC046, NF-YC4, AT1G67340, AT2G07811, AT1G04300, OPT3, AT1G37037, RAP2.10, MES6, AT3G20898, EMB3127, AT5G18390, NF-YA6, AT2G33850, AT5G67430, AT5G15880, AT5G22930, CYP82F1, AT1G73655, AT3G52072, CYP710A2, AT5G47130, AT2G26750, AT5G38830, AT3G22142,
AT5G11650, AT1G29880, BSL2, POB1, IDL5, MYB68, AT2G43140, ANT1, AT4G32910, AT3G01380, CPK17, MIR160a, AT1G23910, AT1G09176, YLMG1-2, AT3G07500, AT2G29780, AT1G49650, AT1G62190, AT5G39900, SIP2, SQD1, AT5G67050, AT2G35765, PMI1,
CXE12, AT5G51080, ROP1, DJ1F, DHDPS1, AT2G40070, AT5G49860, AT1G29220, AT2G30850, ORTHL, PUB29, ENODL11, AT2G14520, WAVH1, AT1G32710, GR1, HSI2, PLP8, TRM11, NQR, AT1G77600, AT1G68490, AT2G22520, AT2G15300, AT4G12220,
AT2G10140, MIND, ALB3, AT2G03740, AT2G28400, AT5G39410, RLP18, AT5G47710, RLP11, AT4G11270, bZIP6, HIPP25, Erv1, AT5G46295, AT2G23690, AT4G31140, AT3G07860, NUDX13, AT2G03640, TGA4, ORC4, AT3G44700, AT4G22560, AT5G42010, SLP3,
PGSIP3, AT5G63520, AT5G42740, AT4G33620, AT2G22320, AT2G24060, PROPEP3, YUC5, AT1G48610, PSK4, AT5G51540, AT4G07583, AT5G42310, GDH1, AT1G75590, RAC10, AT3G24030, AT2G26920, AT1G79570, AT1G13370, AT3G50190, AT5G22620, ACLA-1, SPS1F, AT1G79170,
AT3G17570, AT2G29000, AT5G26710, AT2G39360, CSD1, AT3G26950, AT4G26365, TT4, ILR3, AT5G37790, AT1G08340, AT3G14880, FT, CLPP4, AT5G57950, AT1G23240, AT1G20550, NUDT16, AT3G06530, AT3G43573, PHB5, AT1G21140, ICL, CPN20, YUC2,
OFP5, AT4G15240, FOP1, AT1G01980, AT2G18162, AT1G36225, AT2G35380, AGL86, AT5G21050, AT3G05320, AT5G61290, AT5G40150, ENODL18, AT1G55340, HFR1, AT4G07945, AT3G25790, GulLO6, TPP2, LBD20, TTN7, AT2G21200, AT3G04350, AT5G12400, MIR839,
AT1G19450, AT4G09760, AT2G32910, EXPA21, RLP30, AT5G23155, VAMP725, PMH1, BOU, AT3G32036, AT5G19485, AT4G11690, AT3G24506, AT3G24530, AT3G01760, LAX1, AT1G71240, EXP3, AT4G38030, AT4G24070, AT5G14260, CAD9, AT3G50370, AT1G35740, AT2G15440,
AT2G28230, AT4G16150, AT1G78180, AT4G01870, AT5G58640, AT1G21810, ACS2, AT1G69860, AT4G07780, EXO70D1, AT1G24250, FLS6, ATR2, AT1G50740, AT5G55750, AGL36, MAKR3, AT1G71950, UGP1, DRP3A, FdC1, AT1G55200, AT3G23460, PA2, ABCG26,
AT4G05633, AT1G14170, EXPA4, ALDH3H1, AGL79, AT5G10420, AT2G36550, AT3G33293, SHN1, AT5G38020, AT1G29070, AT5G03120, CYP82C2, AT5G49350, ATSDI1, CHR34, AT5G60710, AGL16, RBL6, CIPK2, FdC2, EMB3011, ARI8, AT3G45850, MAA3,
TPPJ, AT1G68350, AT4G15960, AT3G49790, AT5G17160, AT4G25320, CYP71B38, AT4G38100, AT3G12775, ZAT11, AT5G61865, BGLU16, AT5G40800, AT2G38240, OMR1, TAF12, IWS1, AT3G24060, AT3G13760, cICDH, AT4G15450, FC2, PAR1, AT1G44990, AT1G30720,
PRP2, AT1G63480, CYP71B14, AT4G12100, PDH-E1 ALPHA, MBP2, BEL10, GAMMA CA1, HSL2, AT5G09450, MYB33, AT1G73470, AT3G27200, AT3G62120, MEF9, AT1G56090, AT3G11490, AT1G26773, AT5G49465, SRF6, AtIPCS1, AT5G58790, AT5G23750, THO5, AT3G11210,
NAC073, DRL1, AT4G02370, AT2G25590, AT2G24834, ZFP3, OFP13, AT2G05800, AT1G19900, AMSH3, AT1G08910, AT4G19450, AT5G06270, AT1G37113, AT1G75190, AT2G42470, AT4G29710, AT3G11780, AGP21, AT5G53500, AT1G15290, PGL4, AT1G48840, AT3G01710, AT3G15830,
AT2G43120, AT1G57710, AT4G19590, MBD11, AT1G21540, AT5G49470, Tic20-I, AT2G29679, AT3G07010, ftsh3, AT3G45840, CHX26, AT4G34800, AT5G40460, AT1G64910, AT2G14860, AT2G33220, AT4G04925, SUB1, TRM28, AT2G04570, ATK3, MYB67, CESA5, MEE47,
AT1G47655, CYP86A8, AT1G17430, AT4G13710, IAA16, AT5G22860, AT3G46680, AT2G26110, AT2G44940, AT2G46040, AT2G27770, XIE, AT1G26330, AT2G28790, AT5G07670, MYB93, RFC3, FADA, MYB32, GulLO2, AT3G18410, AT3G12540, CEL5, AT1G36150, FLA1,
AT2G25355, KCS20, bHLH38, AT1G25570, ATCSLC08, AT1G57720, NF-YC1, AT4G33380, DPB, PPOX, AT5G35111, PUCHI, FBH4, AAS, AT2G42970, AT3G14172, UVH3, AT5G42060, RVE8, TLP1, AOP3, AT1G53110, AT2G35330, AT5G52690, PLP9,
AT1G09157, AT2G42520, STH, AT2G19150, AT1G25460, RAN1, BTF3, AT3G51710, AHP1, GIS, AT2G47530, AT5G48650, AT2G42990, AT1G78110, AT4G17900, IAA15, AT1G35830, AT5G59050, RLP37, AT5G60670, AT1G12120, AT2G34250, SCAR4, HMGB6, AT5G62576
